microRNA set: UCUGAAC
Species: Gallus gallus
Database: miEAA, miRBase Seed family mature

microRNAs (1):
gga-miR-7480-5p
